microRNA set: ZBTB8B
Species: Homo sapiens
Database: miEAA, miRTarBase mature

microRNAs (130):
hsa-miR-5688, hsa-miR-20b-3p, hsa-miR-204-5p, hsa-miR-3622b-5p, hsa-miR-498-5p, hsa-miR-500a-3p, hsa-miR-550a-3-5p, hsa-miR-92b-3p, hsa-miR-20a-3p, hsa-miR-767-5p, hsa-miR-550a-5p, hsa-miR-1227-3p, hsa-miR-7109-3p, hsa-miR-367-3p, hsa-miR-7-2-3p, hsa-miR-7703, hsa-miR-3619-5p, hsa-miR-5197-5p, hsa-miR-24-3p, hsa-miR-939-3p, hsa-miR-4433a-3p, hsa-miR-8073, hsa-miR-6514-3p, hsa-miR-6893-3p, hsa-miR-221-5p,
hsa-miR-1271-3p, hsa-miR-455-3p, hsa-miR-510-5p, hsa-miR-6827-3p, hsa-miR-7160-5p, hsa-miR-4768-3p, hsa-miR-5588-3p, hsa-miR-516a-3p, hsa-miR-4762-5p, hsa-miR-7977, hsa-miR-5006-3p, hsa-miR-4284, hsa-miR-6808-5p, hsa-miR-3934-5p, hsa-miR-550b-2-5p, hsa-miR-661, hsa-miR-516b-3p, hsa-miR-4695-5p, hsa-miR-3128, hsa-miR-2682-3p, hsa-miR-6512-3p, hsa-miR-211-5p, hsa-miR-3929, hsa-miR-940, hsa-miR-766-3p,
hsa-miR-215-5p, hsa-miR-6781-3p, hsa-miR-6790-3p, hsa-miR-651-3p, hsa-miR-1343-3p, hsa-miR-6840-3p, hsa-miR-6499-3p, hsa-miR-370-5p, hsa-miR-7162-5p, hsa-miR-500a-5p, hsa-miR-25-3p, hsa-miR-6781-5p, hsa-miR-4279, hsa-miR-6742-3p, hsa-miR-2114-5p, hsa-miR-1976, hsa-miR-23b-5p, hsa-miR-4478, hsa-miR-92a-3p, hsa-miR-4330, hsa-miR-4755-5p, hsa-miR-512-5p, hsa-miR-4793-3p, hsa-miR-1827, hsa-miR-25-5p,
hsa-miR-23a-5p, hsa-miR-6884-5p, hsa-miR-6783-3p, hsa-miR-6499-5p, hsa-miR-4446-5p, hsa-miR-5704, hsa-miR-6877-3p, hsa-miR-6821-3p, hsa-miR-192-5p, hsa-miR-3124-3p, hsa-miR-485-5p, hsa-miR-378a-5p, hsa-miR-660-3p, hsa-miR-646, hsa-miR-7-1-3p, hsa-miR-6852-5p, hsa-miR-32-5p, hsa-miR-5690, hsa-miR-3664-3p, hsa-miR-6720-5p, hsa-miR-6893-5p, hsa-miR-544a, hsa-miR-495-3p, hsa-miR-4649-3p, hsa-miR-623,
hsa-miR-194-3p, hsa-miR-4722-5p, hsa-miR-125a-3p, hsa-miR-4477b, hsa-miR-1295a, hsa-miR-6877-5p, hsa-miR-363-3p, hsa-miR-6865-3p, hsa-miR-370-3p, hsa-miR-1237-3p, hsa-miR-761, hsa-miR-340-3p, hsa-miR-5186, hsa-miR-4252, hsa-miR-214-5p, hsa-miR-130b-5p, hsa-miR-4327, hsa-miR-214-3p, hsa-miR-4291, hsa-miR-508-5p, hsa-miR-922, hsa-miR-4537, hsa-miR-6516-5p, hsa-miR-640, hsa-miR-3178,
hsa-miR-6849-3p, hsa-miR-764, hsa-miR-6819-3p, hsa-miR-5088-3p, hsa-miR-196a-3p
